# Chromosome 5

Organism: Gallus gallus
Source: miEAA, miRBase Chromosomes mature

microRNAs (59):
gga-miR-12277-3p, gga-miR-12277-5p, gga-miR-12278-3p, gga-miR-12278-5p, gga-miR-12279-3p, gga-miR-12279-5p, gga-miR-129-1-3p, gga-miR-129-5p, gga-miR-1463, gga-miR-1568, gga-miR-1578, gga-miR-1617, gga-miR-1638, gga-miR-1676-3p, gga-miR-1676-5p, gga-miR-1703-3p, gga-miR-1703-5p, gga-miR-1710, gga-miR-1716, gga-miR-1718, gga-miR-1725, gga-miR-1739, gga-miR-1760, gga-miR-1763b-3p, gga-miR-1763b-5p,
gga-miR-1771, gga-miR-1775-3p, gga-miR-1775-5p, gga-miR-1799, gga-miR-1800, gga-miR-1802, gga-miR-1808, gga-miR-203a, gga-miR-203b-3p, gga-miR-210a-3p, gga-miR-210a-5p, gga-miR-210b-3p, gga-miR-210b-5p, gga-miR-3532-3p, gga-miR-3532-5p, gga-miR-6544-3p, gga-miR-6544-5p, gga-miR-6552-3p, gga-miR-6552-5p, gga-miR-6579-3p, gga-miR-6579-5p, gga-miR-6587-3p, gga-miR-6587-5p, gga-miR-6590-3p, gga-miR-6590-5p,
gga-miR-6598-5p, gga-miR-6603-3p, gga-miR-6645-5p, gga-miR-6683-3p, gga-miR-6685-3p, gga-miR-6685-5p, gga-miR-6706-5p, gga-miR-7470-3p, gga-miR-7470-5p
